GO term: cellular response to redox state
Species: Arabidopsis thaliana
Database: Gene Ontology annotations
Description: Any process that results in a change in state or activity of a cell (in terms of movement, secretion, enzyme production, gene expression, etc.) as a result of a stimulus indicating redox state. Redox state refers to the balance of oxidized versus reduced forms of electron donors and acceptors in an organelle, cell or organ; plastoquinone, glutathione (GSH/GSSG), and nicotinamide nucleotides (NAD+/NADH and NADP+/NADPH) are among the most important.
Identifier: GO:0071461
Synonyms: cellular redox signal response
Parent terms: is a response to redox state
Aspect: biological process
Evidence codes: IDA direct assay; IMP mutant phenotype

Genes annotated directly (2):
- EMB2024 (NagB/RpiA/CoA transferase-like superfamily protein): acts upstream of or within, IMP PMID:19457984
- SIGA (sigma factor A): involved in, IDA PMID:20498041
